# GARP complex (GO:0000938)

Organism: Homo sapiens
Source: miEAA, GO Annotations indirect mature

microRNAs (170):
hsa-miR-520a-3p, hsa-miR-373-3p, hsa-miR-1226-3p, hsa-miR-607, hsa-miR-302a-3p, hsa-miR-658, hsa-miR-6773-5p, hsa-miR-21-5p, hsa-miR-20a-5p, hsa-miR-122-5p, hsa-miR-122b-5p, hsa-miR-3978, hsa-miR-145-5p, hsa-miR-5691, hsa-miR-7161-3p, hsa-miR-542-3p, hsa-miR-520d-3p, hsa-miR-98-5p, hsa-miR-28-3p, hsa-miR-668-5p, hsa-miR-6883-5p, hsa-miR-628-5p, hsa-miR-512-3p, hsa-miR-372-3p, hsa-miR-4793-3p,
hsa-miR-664b-3p, hsa-miR-302e, hsa-miR-25-5p, hsa-miR-4731-5p, hsa-miR-3671, hsa-miR-3942-3p, hsa-miR-4534, hsa-miR-520h, hsa-miR-4779, hsa-miR-6747-3p, hsa-miR-26b-5p, hsa-miR-6771-3p, hsa-miR-199a-5p, hsa-miR-3065-3p, hsa-miR-4663, hsa-miR-4767, hsa-miR-302c-3p, hsa-miR-6742-3p, hsa-miR-338-3p, hsa-miR-32-5p, hsa-miR-520b-3p, hsa-miR-7107-5p, hsa-miR-6884-3p, hsa-miR-182-5p, hsa-miR-508-5p,
hsa-miR-6724-5p, hsa-miR-5100, hsa-miR-30b-3p, hsa-miR-302b-3p, hsa-miR-6506-5p, hsa-miR-92b-3p, hsa-miR-221-3p, hsa-miR-4719, hsa-miR-6762-3p, hsa-miR-3689b-3p, hsa-miR-655-5p, hsa-miR-6780a-5p, hsa-miR-7109-3p, hsa-miR-6720-5p, hsa-miR-6879-3p, hsa-miR-526b-3p, hsa-miR-3689c, hsa-miR-3175, hsa-miR-3196, hsa-miR-3134, hsa-miR-1228-3p, hsa-miR-17-5p, hsa-miR-6785-5p, hsa-miR-7106-5p, hsa-miR-218-5p,
hsa-miR-875-3p, hsa-miR-4488, hsa-miR-6773-3p, hsa-miR-520c-3p, hsa-miR-1262, hsa-miR-149-3p, hsa-miR-205-5p, hsa-miR-138-2-3p, hsa-miR-3194-3p, hsa-miR-3160-5p, hsa-miR-142-3p, hsa-miR-579-3p, hsa-miR-5589-5p, hsa-miR-3689a-3p, hsa-let-7b-5p, hsa-miR-125a-5p, hsa-miR-6805-3p, hsa-miR-6736-5p, hsa-miR-4255, hsa-miR-6829-3p, hsa-miR-4302, hsa-miR-296-5p, hsa-miR-6799-5p, hsa-miR-5696, hsa-miR-4502,
hsa-miR-186-3p, hsa-miR-106b-5p, hsa-miR-513b-5p, hsa-miR-6779-5p, hsa-miR-1237-5p, hsa-miR-7851-3p, hsa-miR-3192-5p, hsa-miR-330-3p, hsa-miR-93-5p, hsa-miR-3617-3p, hsa-miR-661, hsa-miR-455-3p, hsa-miR-377-5p, hsa-miR-4537, hsa-miR-4701-3p, hsa-miR-6499-3p, hsa-miR-1273h-5p, hsa-miR-6849-3p, hsa-miR-1234-3p, hsa-miR-8077, hsa-miR-520g-3p, hsa-miR-6512-3p, hsa-miR-302d-3p, hsa-miR-324-5p, hsa-miR-150-5p,
hsa-miR-7156-3p, hsa-miR-7160-5p, hsa-miR-4697-5p, hsa-miR-766-3p, hsa-miR-665, hsa-miR-4762-3p, hsa-miR-215-3p, hsa-miR-490-3p, hsa-miR-500b-3p, hsa-miR-3192-3p, hsa-miR-4787-5p, hsa-miR-105-5p, hsa-miR-8082, hsa-miR-20b-5p, hsa-miR-205-3p, hsa-miR-8085, hsa-miR-6499-5p, hsa-miR-5089-5p, hsa-miR-6776-5p, hsa-miR-4728-5p, hsa-miR-7853-5p, hsa-miR-124-5p, hsa-miR-6791-3p, hsa-miR-4252, hsa-miR-92a-3p,
hsa-miR-302f, hsa-miR-6731-5p, hsa-miR-199b-5p, hsa-miR-7703, hsa-miR-520e-3p, hsa-miR-1245b-3p, hsa-miR-519d-3p, hsa-miR-1-3p, hsa-miR-383-3p, hsa-miR-3180-3p, hsa-miR-328-3p, hsa-miR-106a-5p, hsa-miR-6816-5p, hsa-miR-3180, hsa-miR-125b-5p, hsa-miR-6086, hsa-miR-877-3p, hsa-miR-6516-5p, hsa-miR-619-5p, hsa-miR-6807-5p
